Torsades de Pointes
Homo sapiens, Harmonizome dataset HuGE Navigator Gene-Phenotype Associations

A type of ventricular tachycardia characterized by polymorphioc QRS complexes that change in amplitue and cycle length, and thus have the appearance of oscillating around the baseline in the EKG. (Human Phenotype Ontology, HP_0001664)

Set type: phenotype
Association: gene-phenotype associations by automated GWAS curation
Measurement: genetic association by text-mining

Genes (14):
AKAP9, ANK2, C18ORF21, KCNE1, KCNE2, KCNH2, KCNJ2, KCNJ5, KCNQ1, LOXL2, NOS1AP, SCN5A, SDHAF3, STK11
